Cell type: H1 embryonic stem cell, Endoderm
Species: Homo sapiens
Database: CellMarker 2.0
Papers: scIGANs: single-cell RNA-seq imputation using generative adversarial networks. Nucleic acids research 2020 (PMID 32588900) | Codependency and mutual exclusivity for gene community detection from sparse single-cell transcriptome data. Nucleic acids research 2021 (PMID 34291282)
Tissue: Endoderm
Condition: normal

Marker genes (2):
- DNMT3B (DNA methyltransferase 3 beta): experiment (PMID 34291282)
- SOX2 (SRY-box transcription factor 2): experiment (PMID 32588900)
